Organism: Homo sapiens
Source: GeneSigDB
Tissue: Thyroid
Study organism: Human
Platform: affy_HG-U95Av2
Source paper: PMID 15757864, Table5a1

Genes (41):
DMTN, UBQLN2, PICK1, DDX17, SNU13, UBR2, WBP2, ENC1, DCUN1D4, MDC1, ITM2A, HNRNPA0, SEC14L1, ZHX3, GNA11, TSPOAP1, SLC23A2, SYNGR1, LARS2, AHSA1, BAZ1B, HMGA1, SLC25A1, APPBP2, GRSF1,
ETF1, TRIB2, UBE2I, HADHB, ASS1, MYH10, TSPYL4, HNRNPDL, ST8SIA5, GTF2I, CCL2, CLDND1, BNIP3, CYLD, EIF3A, RXRA

Signature: Thyroid_Forberg05_41genes
Table 5 Genes showing significantly differential mean expression levels in parathyroid adenomas with 11q13 LOH (Group I) vs adenomas without 11q13 LOH (Group II); High expression in adenoma: Group I
